# translation repressor activity

Organism: Danio rerio
Source: Gene Ontology annotations
Aspect: molecular function
Evidence codes: IBA biological aspect of ancestor; IDA direct assay; IEA electronic annotation; ISS sequence or structural similarity

Antagonizes ribosome-mediated translation of mRNA into a polypeptide.

Genes annotated directly (7):
- cyfip1 (cytoplasmic FMR1 interacting protein 1): enables, ISS
- dapl1b.1 (death associated protein like 1b, tendem duplicate 1): enables, IDA PMID:36653451
- eif4ebp3l (eukaryotic translation initiation factor 4E binding protein 3, like): enables, IBA
- nanos1 (nanos homolog 1): enables, ISS
- samd4a (sterile alpha motif domain containing 4A): enables, IEA
- samd4b (sterile alpha motif domain containing 4B): enables, IEA
- zar1 (zygote arrest 1): enables, IDA PMID:27913641

Further genes annotated to more specific terms (11):
- cpeb1b (cytoplasmic polyadenylation element binding protein 1b)
- cpeb2 (cytoplasmic polyadenylation element binding protein 2)
- cpeb3 (cytoplasmic polyadenylation element binding protein 3)
- cpeb4a (cytoplasmic polyadenylation element binding protein 4a)
- cpeb4b (cytoplasmic polyadenylation element binding protein 4b)
- gigyf2 (GRB10 interacting GYF protein 2)
- sb:cb81 (sb:cb81)
- zfp36l1a (ZFP36 like 1 zinc finger CCCH-type a)
- zfp36l2 (ZFP36 like 2 zinc finger CCCH-type)
- zgc:114130 (zgc:114130)
- zgc:162730 (zgc:162730)

Identifier: GO:0030371
Parent terms: is a translation regulator activity
Child terms with annotated genes: mRNA regulatory element binding translation repressor activity (11)
